Organism: Homo sapiens
Source: Harmonizome dataset ENCODE Transcription Factor Binding Site Profiles
Set type: transcription factor binding site profile
Association: gene-transcription factor binding site profile associations by binding of transcription factor near transcription start site of gene in cell line
Measurement: transcription factor DNA-binding by ChIP-seq

Genes (2774):
RNF216, FBXO43, PTRHD1, DNAAF2, SPRY4, FERMT2, ICAM1, CHD1L, CHST15, LCOR, ACTB, CRB2, CNNM1, STX16, GSTA4, MRPL11, PLD2, COL5A1, DUSP6, ENOX1, LDHC, CCDC148, LGR6, ELOVL4, ZNRD2,
PCDHGB7, PEG10, GMPR, TRAM1, SLC24A3, CCDC73, MIR4655, CFAP276, KIF1B, CATIP, MAP3K1, RGS10, STK10, UGT1A5, CTNND2, RUSC1-AS1, BCR, NPAT, ADAM32, GPD2, HPX, CPED1, RTCB, IRGM, CTCF,
AZGP1P1, FKBP8, QRICH1, GATAD1, TNFRSF25, EGFEM1P, ALKBH8, ZNF843, HOXC10, GGT7, RYBP, ZC3H7B, LYL1, TCEAL1, ZNF746, RNF24, MAT2B, FZD5, C1R, ZNF785, YBX2, PEX5, CLTB, VPS36, PIGV,
LOC100130264, MARCHF2, FJX1, FLVCR2, PPRC1, FIGLA, ABCA15P, CCDC150, MAP3K4, SMIM29, PTPRE, PEX10, DSEL, PODNL1, ATN1, MIR630, ZNF750, PTPRU, NDUFA6, ATF1, TSR2, RAB3A, B4GALT4, TRIM45, ADAMTS17,
ZC3H10, APOBEC1, ABCA1, BNIP1, SLC9C1, LRRN3, DCLRE1B, PARM1, PIGC, CDC40, IAH1, TMPRSS9, GRIN3B, PCGEM1, ENC1, EDN1, C1QL4, ESPN, TRPC4, PLEKHG1, PSTPIP2, CNNM2, METTL17, KCNH1, NCCRP1,
LTBP1, SF3A2, TSC22D2, NME2, LRP10, XYLB, PSMC3IP, ABCA3, IL20, PLXNB3, POLR2D, POM121L2, MINDY1, MIR1245A, WARS1, SLC35E4, GRHL2, ERCC4, AKR1B15, SOAT1, C15orf40, LOC647323, LTB4R2, GAD1, NOL9,
JADE3, NR4A2, LRP11, PRIM2, GBX2, BZW1, HCG25, EFHD1, MIR4761, RRM2, RGPD5, RAB11FIP4, RRAGA, MIR4323, SYS1-DBNDD2, HIF1A, CTHRC1, NPR3, MIR2277, GLUD2, PMPCB, PYGB, DDX18, ST6GALNAC2, MAGEH1,
USP13, ARL2BP, SMIM3, TAF6L, ARAF, FAM43A, DACT3, SPINK7, MIR100HG, GGPS1, ISY1, TP53INP2, EGR2, SLC44A1, DNAJC5B, GUSBP5, KMO, TRIO, PIP5K1C, PITPNM1, RTN4RL1, TAF7, EIF3I, TELO2, KLHL12,
MAPK1IP1L, CBX4, GLCCI1, DFFB, LOC154449, GTF2I, VSTM2L, FAM227B, UST, RASGEF1A, AVPR1A, ARRDC3, GLRA1, MB, TIGD2, SECISBP2L, MTMR4, CARMIL2, ATL1, PRSS23, BEX5, LINC00160, CREBBP, ZNF354A, CCDC88C,
NPY1R, CCDC63, FAM47E-STBD1, TMEM41A, TDRD7, UNC45A, REEP5, CSNK1G1, DKK1, PPIB, GRM8, ZNF778, ZNF786, N4BP2, SPAG9, ANXA2P2, PDE5A, ZCCHC9, MIR3663, HES3, FSTL4, TAS1R1, CASTOR1, GEM, DTWD1,
ZMYND10, STX8, LINC00482, MYL12A, PTGR1, USP42, NEK5, MIR1293, SPATA24, CXorf58, RRP9, CDC20, TMEM158, PCDHB17P, LMO1, DAGLA, BRWD1-AS1, SPART-AS1, ORAI1, ATP2B4, TRIM13, ATP6V1A, KLF16, MMP16, TMEM60,
SMG7-AS1, VDR, POLR3B, KISS1R, TTC21B, IMMP2L, C4orf36, MAPK3, NRXN2, TRPC7, LYPD6B, CENPS, MIR4439, FAM133B, SLITRK6, HTR1E, SMIM5, FAM177B, DHRS4L1, FGFBP3, FZD7, ADNP, MIR615, CALCB, AGFG1,
ATP5F1D, YARS2, LPCAT3, CDK17, NOTUM, RSPO2, CD80, MEF2D, WDR73, RUFY4, KIF14, SIGLECL1, ZBED6, RASIP1, TNFRSF21, ATP6V1G2, FBXO11, GRN, GEMIN6, UBE4B, GLTP, CFAP52, NVL, GNPTAB, KAZALD1,
ZNF274, KLRC4-KLRK1, DENND4B, LOC100505622, GLOD5, VANGL1, TIMM44, CDYL2, LOXHD1, PEDS1-UBE2V1, RGL2, TOB1, TYSND1, YEATS4, PTTG1IP, RXFP3, IGFBP6, DIP2B, DUSP1, SNORA14A, TMTC2, MCHR1, ZFP42, BCAS4, MLLT11,
FRMD3, SORL1, MRPL30, PRRC2C, THSD1P1, CDC37, RBM19, ARMH3, CPZ, DUSP11, KPTN, TRIB1, H2BC21, COPZ1, CDS2, UPK3B, MND1, C1orf56, GPR108, PRDM1, SNORA11B, ADAM12, PHKG1, SLC39A8, MIR589,
GATA3, TRMO, PTP4A1, MIR449C, PLEKHA5, EFEMP1, MEX3B, DHRS7, EGR1, MDP1, NRF1, GLTPD2, DOCK8, TMEM161A, NUP205, RALGAPB, FREM2, ZCCHC18, LRRC1, FITM2, GINS4, SLC35B1, RIPK4, ZNF460, PCDHA8,
NPC1, HSPA2, CTNNA3, SOCS2, TMEM266, CDC42EP4, CD14, MIR1245B, SNAPC5, CADM1, KCTD15, TIPE2, PCDHA13, AGBL3, RHOV, BRPF3, PTPRF, SFRP4, LOC100294362, ZSCAN10, SLCO4C1, PUM2, ARL15, MIR375, PTHLH,
CBX6, LOC286190, NSG2, P2RX4, WWP1, ATXN7L3B, APBB2, TAF1C, SLC25A45, POLR2J4, IRS1, PAGR1, RADIL, ERCC5, GH1, SLC28A2, MYCN, SCN3A, E4F1, LRRTM4, RPP25L, RILP, NPR2, C1QC, PRDM16,
RNF207, RGS3, FBXO31, LSMEM1, KLC2, ITGB2, PIEZO1, THAP8, AAA1, HEXIM1, UQCC2, UQCRQ, ANKRD13B, CDH24, ARK2N, ACSL3, TYRO3, LOC344967, TBC1D21, SLC38A10, RAPGEF3, PXN, ZNF20, TFF1, ESR1,
FRAT2, CNTNAP4, RWDD3, APMAP, CCDC80, PFKFB4, SLC26A4, LRP5L, FUCA1, EPHA6, SRRM4, CST9, CEBPD, TNFAIP8, CDK5RAP3, GRIN2A, CHPF, TSLIG3C, NABP2, ASGR1, IL6R, LDAF1, ZNF114, SLC37A4, ZNF821,
ROR1, ZMYM2, ISG20L2, CENPL, USP48, NIPBL, SH3RF3, VTRNA1-2, SAXO6, PEX26, CCDC87, LSG1, OPTN, SPOPL, DHRS4-AS1, YWHAZ, FRMD6-AS1, NPR1, KPNA3, LOC150776, LOC63930, FAM110C, MIR3158-2, NCOA2, NCOA7,
RHCG, KIF20A, BMERB1, SEC13, WFDC2, SH3KBP1, FLRT2, LOC285847, WDR87, ST8SIA1, SUGT1P3, RBM46, MIR4488, NFIB, MARK2, CRY1, HIGD1C, IL17REL, TIMM22, PRAC2, C9orf163, MIR2861, ISY1-RAB43, PCBD2, NIPAL3,
ATM, AKAP8L, CBL, C1RL-AS1, PRIMA1, MGC12916, ZDHHC8BP, C1RL, CASTOR3P, SH2D3A, CEBPB, RPL39L, ESYT1, B4GALT7, C1orf52, UBE2F-SCLY, DDX23, RIN1, RPL10A, RBPMS, ATP7A, LINC02210, PARP14, SYS1, LINC01551,
AP3M2, AQP6, VNN1, LYN, CYREN, ARL4A, SHROOM1, C16orf86, LOC100505478, MAFA, CXCL12, STRA13, REV1, MAP4K5, SNORA37, LIN7A, PDS5B, ESRP2, LLGL2, TSPAN16, CILK1, DDX6, SNTG1, INPP1, EEIG2,
MLF2, IL1RAP, NCOR1, EVI5L, GAS2L1, ANKRD18A, RNF43, MIR4531, IMP3, PCDHB9, TBKBP1, EPPIN, BRWD1, BPI, SPECC1, PAX2, DCTN6, IFNB1, SNRPC, PLEC, DLX3, DLEC1, GPR37L1, CLIP1, COL14A1,
KIF26A, PRSS48, H3-3B, ZSCAN2, IGSF9, KCNJ6, MIR1915, BDH2, MACC1, MID1IP1, USF2, ZFP91, MYOF, SDC1, PPP1CB, CSHL1, APBA1, MUCL3, ZNF319, FHOD3, SH3GLB2, OAZ3, PLXDC1, KCNK13, ELOF1,
SLC26A2, ZPBP, GDF5, EP400, DBIL5P, DRD1, SYT8, LINC00466, RASSF8, ATP11B, LRRTM3, NEURL3, CNOT8, MEAK7, GDPD3, RNU4ATAC, MAN2A1, CDC42EP2, RAD52, SLC14A1, PLEKHJ1, S100A1, TM7SF3, ISLR2, MB21D2,
NOP10, TNS2, CRH, SLC16A6, HRK, IRAG1-AS1, COL12A1, TMEM74B, NFKBIL1, PRPS1, MPV17L2, P2RY2, PPIL4, TMCO6, MRM1, SP3, ZFAND6, CDK3, MTFR1, MIR4678, KIF22, ATG13, MIR4253, ZFYVE1, SLC60A2,
LETMD1, MREG, COL27A1, MIR4698, MORC4, VMO1, MARCHF5, MIR369, MVB12A, NUGGC, OR4S1, C1orf220, LINC00574, SNAPC4, EIF3F, NCR2, OR4N5, MCM10, PHACTR4, TBC1D4, ENDOV, AZIN1, TRAM2, SFN, NR2F2,
VCF2, SMAGP, SEPTIN4, C6orf89, ABCC5, GCG, MIR4672, CD6, MIR3940, LKAAEAR1, FGF7, KIAA1671, ATXN1, MCF2L-AS1, TBX6, STK32B, BASP1-AS1, ITPR1, GPR160, AP5S1, HYAL2, H2AZ2, ATP6V0CP3, ARRB2, USP2,
GREB1, TPM4, ZNF700, GPN3, SLC39A14, UBE2H, PCDHB16, PROM2, ALDH3B1, PPP2R5E, SGCE, ANXA2R, PGCKA1, CLCF1, ARPC3, INSRR, NEU1, NBEA, TMEM184A, TRIM14, FDXACB1, CA2, SUFU, KCND3, SPATA20,
PGLYRP2, PCDHB3, MIR409, HOXB5, TNFAIP8L2-SCNM1, TRAPPC3, ZNF438, CD55, RNF39, TCF7L1, SOX13, FAM53B, ANKRD36B, ICA1L, DEK, PDSS2, DNAH7, ARL2, SLC25A48, BAMBI, BICD2, MIR410, BRF2, NPFF, FCHSD2,
KIF26B, CTSL, ARHGEF16, EEF2K, FXYD7, CASKIN2, TGFB1, AMPH, INSR, ADRA1D, PCDHB6, MED11, ADIRF, CD300LB, CNTFR, MIR22, SYNJ2, PKN1, LRRC3, ADCK5, PCDHB7, PXDNL, INTS7, NCBP2, MYCNOS,
ITGA9, LOC339593, RND3, THBD, GUCY1A2, STK38L, MIR614, TBC1D9, MIR138-1, ABCD2, MAMLD1, DDX20, SLC17A5, ASB6, PCDHGB5, SEMA6A, MIR200C, CFAP410, STEAP1, MIEN1, PRICKLE2, TMEM179B, DYNLL2, RTL9, CCL16,
SDK1, TPGS1, IRS2, GLIPR1L1, S100A7P3, FGFBP2, FAM50B, MUCL1, SCRN2, EPHB6, LYRM9, SLC2A8, VKORC1, SNORD126, IRGQ, FOXA2, ISCU, MIR412, ARHGAP22, LOC440028, TPD52L2, HMGCLL1, PPP1R9A, RPS6KA6, PRKCZ,
RNF216P1, IFNG, PABIR1, IGF2, RHOQ, ERMN, SRP9, TEX264, PTPRK, TGM2, SNAI1, ERBB2, UCHL3, SLEAR, PPFIBP2, TMEM114, RHOC, KCNB1, STYK1, WNT9A, FBXO7, NFATC1, MIR638, KCNK15, PCDHGA10,
OSR2, SLC25A10, CA1, NADSYN1, RGMA, ABT1, MBD2, TUBGCP2, WDR25, LOC153684, CCL1, GABPB2, SLC5A5, NRTN, LRRC59, ARAP1, RRS1, EIF2S3, CCR5, SLC11A2, CFAP77, LOC284294, MIR1322, PRKCG, ACTL10,
OR2B11, RNF17, KLHDC8B, SLIRP, C5AR1, WDR38, LRRC71, NDUFAF6, FNDC3B, PCDHB11, MIR1243, ABLIM3, SLC25A19, DTX4, ETS2, LOC284950, CPNE8, TYW2, TMEM272, NPBWR1, TMT1B, TTC13, LOC150935, PSMG2, ALOXE3,
CLU, MCF2L, DNAAF19, B4GALNT1, MYH16, KLF1, GAB2, RAC3, TAF4, COG1, BAZ2A, ANGEL1, QPCTL, KITLG, GALNT14, ST13P4, CCDC85C, MEGF11, HDDC3, HEBP2, IRF8, TP53BP1, LOC143188, PCDHB4, ZNF417,
TNNT3, ALKBH2, FNDC8, SALL4, MLLT3, KIFC2, TACR1, SCRIB, TLN2, FOXD2, NHEJ1, CFAP126, COL13A1, LOC100130950, CBLN2, MIR4784, ZNF251, FKBP11, SLC12A5, ABCA17P, SHB, GINM1, UNKL, LHFPL7, NOB1,
RNASE7, TNNI2, SUPT4H1, PAWR, LOC155060, SOS1, SERPINA7, PCDHB14, MPV17, METTL18, UCKL1, NFU1, ASTL, OCIAD2, DAPK3, CRELD1, TSC22D3, MIRLET7I, TIMCC, PPP1R3B, ZSWIM6, MYOZ2, SF3A3, FKBP7, MALAT1,
ALKBH1, NOXA1, MRGPRG-AS1, BASP1, NEDD4, LOC730668, BARD1, RALA, SSBP1, FXYD3, TMEM230, MYCL, ITGA1, LAMC2, RGS20, UQCR11, TBC1D10A, ZNHIT2, MAP1LC3B, RHOD, MIR365A, KMT2D, NAXD, LACTB2, HAUS7,
CDC20B, YJU2, TMEM134, LOC440117, MIR601, CATSPERZ, FAM225A, MIR1323, EPAS1, NR2F1, IQGAP2, RSF1, PRSS56, KCNK12, MISO1, CPLX3, RALBP1, PKN3, SEMA5A, CCDC97, KAT2B, ALG3, ANKRD10, RCCD1, MINPP1,
PPARG, TAFA3, CASP10, NCOR2, TMEM121, PLA2G4D, C1QBP, ITGA2, COPZ2, FBXO16, PTP4A2, SSBP2, HES4, LSM11, ACKR3, SLURP1, GJC3, TTLL1, AAAS, CDC42SE1, SFR1, GALNT13, RGMB, RIGI, FAM174B,
CCDC142, DIAPH1, GIMAP5, SEC14L1, EYA3, VASP, MAN1A1, HAO2, ZNF706, SLC29A3, CDK5RAP1, RPGR, FST, CAPS2, PHLPP1, STAM2, ATF7IP, LINC00229, CD300LG, LMOD3, PANK2, ABHD5, PPM1J, TSPAN17, ROBO2,
MIR4443, HSD17B10, DCTPP1, BBS10, PHOSPHO2, RAN, TTC19, TCAM1P, PDE11A, RALGDS, LYSMD3, C11orf52, TLR3, FKBP10, ANKRD11, PEAR1, OR2A14, SNORD8, TNR, COIL, LYST, ATG16L1, EXOG, PCDHB12, P3H4,
IRF2BPL, PCNAP1, PABPC1L, SPRED2, VWA2, PKP4, SCAF11, DYRK3, ADSL, UBE2G2, LPIN3, NEO1, PCDHB10, CDC73, POLR3E, GJB5, COL26A1, LIX1, CYC1, TLE1, ADISSP, JMJD6, PCDH15, TFE3, DPH1,
TLR6, SLC12A9, ZSCAN25, PAK6, MESP1, NEK8, LINC00324, SMCO4, HIC1, USB1, DAPK2, EPB41L4B, STX16-NPEPL1, HNRNPLL, ZBTB21, SLC27A2, NCOA4, FLT3LG, PCNX1, RERG, MYH7B, CEP135, SLC33A2, CASP8, KCNA2,
ABCA12, MYO1B, CARMIL1, SMYD5, LOC256880, MC5R, INPP4B, APP, RYR3, ZNF775, DLX2, TMEM170A, FAM167A, SLC6A4, H2AC20, MMP17, SCARNA2, NXN, KEL, GBA1LP, MICAL2, SIAH2, SLC19A2, UBXN1, FIS1,
ERP27, CNTROB, PDGFRA, MIR3158-1, MIR646HG, AOC2, STK38, PRLR, WASF1, THRB, ATP1B1, ALAD, DTL, RUSC2, PRKCH, UTP3, LINC03103, SNAI2, NAPA, FYB2, DPYSL5, PKNOX2, APOA5, AHCYL1, MFF,
STARD10, ZNF385D, ADAMTS16, ANKRD17, MRPL38, ACTR1B, RAD23B, LETM2, NUDT19, SLC43A2, GABRA5, ODAD1, GABRB1, IRF2BP2, SKIC8, ASIC1, BCAR3, OR2AE1, MIR4514, ARID4B, CCDC6, SPEF1, BCAM, EFNB2, TCF12,
CAMK2D, SARS2, NUDT17, TEKT4, RTN4R, YTHDF1, CUL5, NEK7, OTOR, FANCI, FATE1, WNT7B, CYRIB, QTRT1, FGFR2, PTDSS2, XTBD1, ASNSD1, STK3, HCN1, ZNF687, SEMA3F, ELF5, CTBP2, HERC5,
ARID2, FLRT3, MYO5A, RAB5IF, QRFP, GPR156, PLCD3, ZNF462, CFAP210, SEC62, SCAI, MIR141, OR11G2, LRRC37A5P, MZT2A, USP4, ADPGK, RGS6, AADAT, GOLT1A, PIGL, MEGF10, SPOCD1, TRAPPC2L, GLCE,
RAB3D, LINC00235, PYY2, BEND6, GULP1, CIMIP5, KCTD6, E2F3, CALB2, SOD2, CEACAM5, KLHL3, NEDD4L, ELK4, SNORD60, CD1B, ZNF616, ATP6V0D1, SOCS3, KLF6, TPTE2P1, MIR130A, PHLDA2, NDST3, GASK1B,
KLF4, SPG7, MIR145, EPHA4, WDR89, CPSF1, HES1, EEF2, LINC00475, ZNF594, TMEM131L, C3orf49, TRIP10, SH3GL3, ZSCAN20, CALM2, LOC100507140, EHD3, CFLAR-AS1, ZNF491, PSCA, SUOX, SELENOM, ABTB2, CORO2A,
ZBBX, KCNF1, SPP1, ALG10B, ZNF488, ACSM1, LOC100128531, GPR37, NRN1L, GRB2, NTAQ1, HMGB3P1, ART4, SPO11, PPP6R2, CAPN13, CLDN2, TMEM51-AS1, DCAF5, CLDN4, KCND2, ARMC12, COX15, SLC4A2, CCDC175,
MYO18A, RALYL, KLK10, MACF1, LOC391322, TSEN54, CD8A, LOC100505549, C12orf42, CEACAM8, FGF1, A2ML1, ANTXR1, MYO1D, CPNE4, MAT2A, PRMT2IP, FNTB, CDH22, FRG1BP, SGMS1, SETBP1, F13B, CYB5D1, HAS2,
SNX10, MORN3, ABR, ARF5, ZAR1L, SFTPA2, AFTPH, MIR193A, SYNM, MIR4687, RNF19A, EPC1, LXN, COL8A2, C20orf203, HSD3B7, ADAP1, DEPTOR, ANKRD31, MRPL9, CEP70, FRS3, BCL2L1, EXT2, PARL,
KLHDC10, COX7A2L, MIR4291, MRPL58, PCDHB5, RAI1, ELAPOR2, STUM, ARMCX6, PCDHGA2, COG2, CASK, LOC284632, CA11, YPEL2, B3GAT2, ZNF449, RASSF5, P4HTM, ZNF34, MAP7, PCBP1-AS1, DARS2, NKAIN2, VPS18,
SLITRK2, HUNK, NEMF, LSM4, ALG1L1P, CASP6, FOXS1, ITFG2, ZFP14, TLCD3B, EID2, KRT8P41, TMEM106C, THADA, TMEM116, ANKRD53, TENT5A, NAP1L1, PCDH12, STAG1, ERBB3, LOC284009, PHTF2, KCNJ3, AVIL,
SH2D4B, FLNB, MRGPRG, KCNA7, MCIDAS, DGAT1, TP53I3, KHK, NPDC1, KIAA1549L, STAG2, DLL3, CCDC39, ZNF250, DIRC3, TBX10, FGD6, MIR4472-2, DNER, CCND1, CADPS2, WWC1, KIRREL1, LOC100506474, MC3R,
SLC22A11, MIR3654, PLOD2, SENP3-EIF4A1, IL1RAPL2, BNIPL, RCAN2, NR4A1, MIR1238, YOD1, TRIOBP, IFNW1, DHRS4, KRABD3, PAX5, ATL3, HEXIM2, CYP46A1, MET, MYOCD, TACSTD2, SH2D5, CDC26, ZHX2, MRPL39,
IGFBP5, C19orf12, LIMK2, CCR1, INSYN2B, KLF5, ASB12, HAPLN1, H2AX, GRAMD1C, SPDL1, SPR, FSIP2, CTSO, FMNL3, DPAGT1, MARK2P9, MAPK9, LOX, CHD9, METAP1, ARHGEF12, PCDHB8, CD164, CPS1-IT1,
TMEM51, RDH5, ECE2, CYB561, CACNA1S, MIR541, SNAR-E, ATOSA, HS3ST1, PTPN6, SGPL1, PGR, HSPB1, POU2AF3, MS4A8, BRD8, NYAP1, CEP104, TCTN3, PCDHB13, TTC31, TOMM40L, CABLES2, FOSB, LINC01600,
XDH, SLC25A5-AS1, GHR, LOC100130987, MIR124-3, TNFAIP3, TSPAN15, ARL6IP1, BTBD17, ELMO3, ANKRD6, PLK3, SPG11, PNPLA4, WSCD1, PCDHA11, ARFRP1, BOD1, AGT, NCAM2, LOC339874, IGSF11, ZSWIM7, PDE8A, INTS14,
SLC25A51, COPS5, TIPARP-AS1, P4HA1, ERP29, FIBP, WNT11, PRSS35, TBC1D1, MAPKBP1, ANKAR, ADORA2B, RNF150, TMCC2, WNT10B, NDUFB6, ADRA2A, RAB13, ARV1, SERF2, MIR4695, PRND, KLHL27, LINC01550, SIPA1L3,
MIR937, RBM24, CBLL1, TASOR2, CCDC85B, REPS1, DPP3, GNA14, CREB5, KCNS3, LZIC, ZNF511, COL1A2, PLAC9, ZFTA, TRIL, CCS, ELL3, CERS1, SEMA5B, MIR1260B, LRP1, MIR4645, COL22A1, SAMD4A,
POMT1, BRAP, TLR10, CDAN1, IL27RA, YWHAG, RNF215, IKZF3, WDR62, SLC52A3, SFTPA1, MAP6D1, FIRRM, C12orf57, APOB, MIR708, LOC100507373, SLC26A5, WFDC10A, C3orf36, SNX18, RBBP8NL, TMEM65, SCAP, TBC1D9B,
MYO7A, LOC100270804, ADAMTSL2, MIR4536-1, LOC100505978, PLCB1, SF3B4, OLFML3, SLC26A10P, ZNRF1, USH1G, BRSK2, PGAP3, SACK1D, BNIP2, NECTIN1, CD274, FGF18, CCSER1, MIR759, LOC100128076, LMTK2, CD9, MED23, LMX1B,
ZNF747, XRCC5, ARHGAP29, MIF4GD, ZGPAT, TFEB, SERPINE2, GATA6, ATP1B3, IRX4, RIPOR3, OMP, LOC728084, GPER1, LSR, TNFRSF11B, RASGRP1, FLJ33534, MIR29A, MAFB, ARHGEF40, SECISBP2, TRAPPC5, GADD45G, SNORD83A,
MATN2, LPCAT4, OTUD3, SLC25A5, HCN2, HIPK2, LINC01621, PLEKHF2, TESC, PLS1, H2AC25, UNC5CL, KLHDC9, LOC100505658, ASCL2, LOC100630918, FCHO2, STMP1, SLC20A2, LOC653486, P2RY13, SH3GL1, H19, LRCH1, KIF20B,
ZNF282, TERC, BLVRB, TRABD2A, PTPRN2, EPO, GPRC5B, MIR770, TSHR, NPPA-AS1, SSTR5, TMSB4X, ANKRD20A5P, IER3, DRC12, MAML2, DDHD1, RARS1, MED13, TPTE2P6, SPAG1, MMP10, GNAS, DTWD2, AKR1C2,
ABCB8, MIR92B, BCAP29, TFAP2C, VEZT, SNORD1C, CREM, IKZF2, PXDN, PTH2R, MIR3131, CLASP2, CENPS-CORT, MIR4787, GHRLOS, CBLC, ZFP36L2, ZBTB45, SOFU1, GPR68, KCNK5, ANGPT1, MIR567, IFT38, PNPLA5,
CITED4, UBR7, SRGAP1, WAPL, BCL6B, HDAC10, HS3ST5, PRICKLE3, HBQ1, SSNA1, SPAG7, ASB9P1, TPD52L1, RRAGB, MIR4652, LRRC49, FLNA, ADGRG6, FAM151B, SNORD139, MIR4712, WFDC9, ADAMTS19, MGAT5B, METTL5,
SNRPE, TAF12, DOP1A, MS4A15, JAG1, HECW2, SPICE1, NIBAN2, GPX8, ISG20, LANCL3, TCEA2, WNT1, OMA1, RBIS, FAM184A, ACTR1A, GAREM1, SMAD3, HOXA5, CD22, ZNF221, TMC7, LINC00111, TMEM106B,
SLC16A14, SNHG20, RPRM, ISOC1, MATCAP1, PCDHGA12, HAS3, CATSPERG, DUSP16, MTSS1, GADD45B, GGA1, TBX1, BACE1, FLJ36777, MIR4801, RNF141, MRGPRX4, RAB27B, NUDT15, TMEM267, NHS, DIRAS2, ZNF503, SYTL2,
THBS3, CA14, PIK3CA, APOO, COMTD1, COXFA4L3, PRPF4, SCGB2A2, SAA3P, TAS2R38, CACNA2D1, ZZZ3, UBE2Q1, RRBP1, CORIN, ZNF185, GCLM, INKA1, IPO13, PIGZ, LOC100507501, DDX47, CCN3, DIPK1A, CIB1,
NMNAT1, DNAJC22, USP3, RASD1, MARVELD2, AGO2, CACYBP, THAP10, RGS9, DNMT3A, CASP7, CFP, GOLM1, ADAMTS9-AS2, GLI1, MRPL34, MAZ, PTBP3, SEMA6B, MIR3185, PRDM8, PHF11, HGFAC, POLG2, PHLDA1,
SRD5A3, FRA10AC1, ELF3, RAD51L3-RFFL, STBD1, ZYX, CSNK1A1, MIR4782, NUDT3, ULK3, CUX1, LOC100507194, MIR1224, MIR101-1, SMNDC1, WNK1, LINC02913, MIR152, UBE2T, TFAM, PLEKHA6, PCNA, LINGO1, COA1, WHRN,
SLC38A1, POP7, NAA50, CCN1, OTOP2, ZNF576, MAN2C1, BTBD18, PAFAH2, TMSB15A, TBL1X, UBE2F, PPP1CA, FAM220A, CDH1, RRH, RPL18A, GRPR, ARG2, CFAP251, DNAJB2, LOC730101, EDAR, PHLDB1, TRIQK,
POLQ, LINC00518, NPTX1, CDON, PPY, TM4SF18, TMPO, NDUFAF4, CCPG1, EDN2, PSORS1C2, LOC100132111, ACBD4, CEP120, LPGAT1, PITPNC1, TOR2A, SLC6A6, MIR3678, CADPS, H2AZ1, ACAD11, MARCKS, LURAP1L, VIP,
SLC36A1, PRKAB2, MTFP1, RFK, CCDC144BP, ESYT2, MORC2-AS1, SLC10A3, CUTC, MITD1, ATP5MC2, NPNT, BTG2, MOB3B, CAMLG, MYO1H, PSMD9, GRK2, PSMC4, TMEM95, MRPS12, MAP1LC3C, LY6E-DT, DAZAP1, JRK,
AXIN1, PPL, ARF6, MIR1252, FAM89B, PCDHGB1, BCL11B, EPHA10, MSX2, ADCY4, CRKL, LRP4, FAM216A, MIR3925, MTX1, H2AC21, ACHE, PLEKHA3, IGFBP3, TENT5C, HSD17B6, DPY19L1, NPPC, PRICKLE4, PADI6,
USP43, SIK2, ATOSB, HSD17B14, RABAC1, EPPIN-WFDC6, MIR4429, CEMIP, PROKR1, HS3ST3B1, GALNT12, KLRC4, VWCE, MIR670, PCBP1, SLCO3A1, CTTNBP2NL, TRAPPC1, RAP2C, CEMIP2, SOD3, ADAMTSL5, TGFA, TMEM234, SNORA24,
AMIGO2, NCEH1, ANKRD2, SCARNA20, PDK2, LOC283194, MIR33B, SLC2A13, LINC02908, JUP, DENND2C, ECHDC2, LOC100287042, LINC00652, AP4B1, TBC1D8, LOC646938, ZBTB39, PCP4, SOCS1, LY6E, TRIB2, SLC35A1, NCKIPSD, USP12,
SNTA1, PDS5A, NFE2L2, SYNPO2, PPIF, ALG10, BATF2, PSMB4, DEF6, VAV2, TLCD1, SCGB1C1, CITED2, SLC9A7, NTMT1, LCAT, INKA2, BTG1, FAM225B, APOE, PAQR4, CXCR4, ELL, MAPK14, MYO1F,
NOL4L, CLSTN2, ENKD1, ZBTB11, PHOSPHO2-KLHL23, MLLT10P1, AQP7, THBS1, SPTSSB, MIR663B, SPATA2L, SCNN1G, LRIG2, HPD, CCDC42, FES, BLTP3A, KCNT1, KCNQ3, FRYL, RASSF3, RND2, CFTR, DDAH2, TMEM92,
SENP3, MIR4739, FUT8, MPC1, HTR1A, MTHFD2, TIPARP, PINX1, COX7B, ELAPOR1, TTC33, ITGA10, CRABP2, GLIPR1L2, CPEB3, FBXO34, STX3, DGKA, NOP53, LINC02716, PRDM4, PPDPF, CDK9, RALGAPA2, EHD2,
C1S, JUN, CFAP68, LPA, ZNF3, SVIL, GSS, GRWD1, LOC145783, MBTPS2, GEMIN4, ESRRA, ALK, RPL10, OXTR, SRSF1, ZFP36L1, PRUNE1, GNAT1, SLIT3, KATNBL1, PTPN13, ANKLE1, VNN3P, NEK1,
TOMM22, VSX1, DUSP10, NFASC, DHX8, ZFYVE9, LOC100507577, GPR142, SCMH1, GAN, FBXL19-AS1, PLEKHG2, MAP2, NUDT16, ECI1, ELAVL3, CENPO, TMBIM6, UBE2L6, C11orf86, CDKL4, KCNJ18, GDPGP1, PRPF18, MIR449B,
FEM1A, HPGD, FAF2, RP9P, FAM201A, TAB1, CSPP1, MIR618, MIR4648, CHST13, FBXO6, PREX1, DENR, NQO2, CYP1B1, MIR1915HG, RPS26, RSKR, LINC00612, EFNA4, EFNB1, SLC4A8, LGALS3, TRPV2, GJD3,
LINC01465, WDR18, BMP1, RNF152, DMTN, IER5, PLCL1, MTF1, IFT22, KAT5, NOG, ATAD2B, FXN, ALDH7A1, ATP9A, CDK2AP1, BATF, TNFRSF10D, PIGO, TLE3, ZNF572, ESAM, KL, CEP85, TOMM6,
HAX1, MYOM3, LOC643542, CFAP206, BICDL3P, FAM217B, SOX11, ZNF341, AHCY, PCDH1, ULBP3, RBM4B, DNM2, CSF3, STAT6, CCDC144CP, EPOR, DCAF15, MIR26A1, PLXNA2, DGAT2, SLC30A5, PPM1H, POU2F2, ZNF767P,
NCALD, CIB3, TMPRSS13, EPHA1, ANAPC2, LRFN2, ACTL9, SCN5A, NIFK, LOC100505666, SLC9A1, UBE2W, DOCK3, LYPD6, NR6A1, PLRG1, CD209, BICDL1, POU2F3, LOC100288748, ANKRD39, TAF1B, ZNF219, SYT12, PAX9,
DLK2, SMIM19, NFATC4, POLI, PPARD, CCDC171, MIR449A, XXYLT1, DIPK2A, CCDC85A, CGNL1, CAPN1, RAD51D, SLC14A2, LINC02870, AP4E1, FOXA1, PPM1G, TMEM185B, TMEM82, LPXN, PPP1R42, ESS2, C1QL3, PLK4,
SEPT5-GP1BB, VWC2L, PLK1, SORCS2, RAB27A, SDF2L1, LRRK1, UMODL1-AS1, NAA20, GDPD1, GALNS, ACADVL, ADAMTS9, ASAP2, PCDHA7, DNASE1, LOC283731, NMI, OPN5, SP1, LRATD2, DUSP5, CASKIN1, NWD2, NES,
MIR548W, MARCHF7, GDF1, ELFN1, ARID5B, ELP6, CEBPE, AIPL1, GFI1B, ELFN2, KCNE2, MIR4709, PELO, TPBG, SEC14L5, ELN, SMTN, MIR153-1, MIR129-1, PPP5C, RSAD1, HOOK2, MERTK, TP53, ADRA1B,
NME1, TMEM141, CEACAM1, GAS1, RAPGEF6, NTRK2, CNOT11, FMO4, PCDHAC1, EXD3, KRTAP5-5, PRMT5, EPHB1, DLG4, BECN1, DUSP23, LIMD1, RNF7, AJAP1, DOK2, SLC27A4, C1GALT1, FUCA2, INAVA, LINC02875,
GREB1L, TINF2, PIWIL3, ATP8B3, IDH1, BLTP2, GSE1, NAA38, GPRC5A, NBN, FOXO1, PIM2, MYEOV, HMCN1, SERINC5, ANKRD50, IDUA, JADE1, LINC00273, SIX5, FAM3C, VCAN, PARP3, IFI35, ARFGAP2,
FGF8, ENTREP2, DECR1, UPK2, METTL21A, STK17A, EID2B, CLUL1, TREX1, MAF, SNORA70, GDPD2, VPS37D, LOC644838, HNF1A-AS1, PLPP3, GMPS, SUDS3, MRPL17, XKR9, MGRN1, PCBP3, PDRG1, PMEPA1, SSH2,
TMEM31, SULF2, CT62, FAM194C, B3GNT2, RAMP1, INPP5K, LNX1, TMC5, STIM1, LOC284837, NADK, CNEP1R1, CLDN1, ZNF839, SAT1, PRPF38B, RNF126, STPG1, NECAB2, MTERF1, METTL23, TMSB15B, BRS3, ASF1B,
PEDS1, VTA1, ZBTB34, NUDT8, ZDHHC22, IER2, PRICKLE1, ALCAM, SPRR1B, UBE2G1, KDM7A, FNDC5, SPEG, PRDM9, APLN, AAMDC, C3orf18, GDF9, CDK5, SLC25A1, CHRNE, SLC7A2, TMEM109, METTL25B, MRPL4,
GGTA1P, ARL2-SNX15, STT3B, F5, TRMT112, MED13L, IL19, RFPL3, LOC283335, ACAD10, SELL, CCNF, FRS2, NFKB2, PDZD9, HYOU1, ADRA2B, RGPD8, COL1A1, MAP3K5, MED12L, PACS1, LOC113230, RPL27, SCN2A,
MIR4757, SPRYD7, BIRC7, MUC1, RHOF, IDE, MYO5B, FSCB, SPHK1, HARBI1, VTN, TUSC1, AJUBA, IRF9, CDK14, GMIP, OVCA2, KYNU, MIR4500HG, MT1IP, CIB2, IL6, GALK1, AMZ1, NR2C1,
CMPK2, COPS9, H4C2, RGCC, MIR4724, KLKP1, ZFP91-CNTF, MNAT1, ERLIN2, SCGB2A1, TTC9B, PRDX5, STAB2, COL23A1, GLRA2, EPB41L5, CCDC124, DOCK8-AS1, DMRT2, CARINH, PSMD3, LOC729609, ABCA2, SLC2A4, PCDHA4,
DDIT4, WDR41, ATMIN, LAMC1, SYT17, MYLIP, SULT2B1, MIR3960, KRTAP5-10, PPFIA1, GUCY2EP, TTLL4, PPP3R1, UGCG, SLC9A4, HINT3, CIART, DAAM1, C1QTNF8, DYNLRB2, SLC6A17, UBE3D, NCOA3, SLC25A24, NME1-NME2,
NT5C, CIAO1, SEC31B, MIR3613, RALB, FIMP1, KCNE1, FFAR1, EML5, ARHGAP27, MIR4505, CALHM5, SCUBE2, MGC16025, ALDH1A2, MIR101-2, CD160, RBBP5, LGI4, PLK2, NECTIN2, ESRP1, NHLRC1, POLR1G, TMEM102,
TBC1D14, PINK1, LRRC4C, BARX2, TEX55, ACSS2, ESPL1, KCNG3, SLC61A1, COXFA4L2, FTSJ1, VIT, EPB41L4A, EPHB4, PCDHB2, SPTB, CCDC149, ERMP1, MORF4L2, ZNF25, LOC100128164, TP53BP2, TGFB3, SNORD124, ZNF703,
TBX3, TMEM167B, CCDC83, MIR1181, LOC100652770, SPOCK1, CCDC71L, ABHD6, ADGRB2, STX10, CENPB, NRP1, CERK, COLCA1, POMK, GON7, EPHB3, LEMD1, CDC25B, EMP2, TM7SF2, TCP11, ADSS1, SLC5A10, SUPT3H,
SEPTIN7, ZNF503-AS2, LRATD1, MANEAL, MYC, SEMA3C, RP9, UQCC4, MCTP1, PCDHGA9, RAB8A, BHLHE40, MECOM, HNRNPUL1, TPH2, SORT1, TMEM127, INSL6, TSSC4, WNT2B, ARHGEF17, TEDC1, KLHL22, PCIF1, CYB5R1,
LRRC10B, ACE, HDAC7, IFT46, ADRM1, ARTN, RBM17, CFAP157, DDX55, MEGF8, CAV1, MMP11, SNRPD2, BAIAP2L1, RGS7BP, TAFA2, SOST, VEGFA, GLIS2, TNFRSF14, ANKRD36, CSMD3, RNF224, PTK6

Gene list: RAD21_MCF-7_hg19_1
